# intramolecular phosphotransferase activity

Organism: Candidozyma auris
Source: Gene Ontology annotations
Aspect: molecular function
Evidence codes: IEA electronic annotation

Catalysis of the transfer of a phosphate group from one position to another within a single molecule.

Genes annotated directly: enables, IEA (10):
- B9J08_003371
- CJI97_004438
- CJI97_003446
- CJI97_002020
- B9J08_004375
- B9J08_002477
- CJI97_002057
- B9J08_003573
- CJI97_003646
- B9J08_002512

Further genes annotated to more specific terms (1):
- CJI97_002654

Identifier: GO:0016868
Synonyms: intramolecular transferase activity, phosphotransferases; phosphomutase activity; phosphotransferase activity, with regeneration of donors, apparently catalyzing intramolecular transfers
Parent terms: is a intramolecular transferase activity
Child terms with annotated genes: phosphomannomutase activity (1); phosphoglycerate mutase activity (2)
